Organism: Mus musculus
Source: Enrichr library MGI Mammalian Phenotype Level 4 2024
Set type: genes associated with a phenotype
Resource: http://www.informatics.jax.org/

Genes (167):
Abcg8, Acp2, Adam28, Aldh2, Apbb1ip, Arhgef1, Arhgef6, Asah1, Atm, B2m, Bcl2, Bclaf1, Brd2, Cadm1, Casp8, Ccr1, Ccr6, Cd247, Cd274, Cd3d, Cd3g, Cd44, Cd70, Cd8a, Cd8b1,
Cdk6, Clec10a, Cmtm4, Cog6, Coro1a, Cpm, Cxcl10, Cxcr2, Cyld, Dgkz, Diaph1, Dicer1, Dll1, Dock2, Dock8, Duoxa2, Elk4, Esr1, Ets1, Fam234b, Fas, Fbxo7, Fcrl2, Gmds, Gpatch4,
Gper1, Grap2, Grk6, Hax1, Hcn2, Hcst, Hivep2, HLA-A, HLA-DQB1, Id2, Ifngr1, Ighm, Ikbkb, Il15, Il15ra, Il2rb, Il2rg, Il7r, Inpp5d, Irf1, Irf8, Itgal, Itgb2, Jak3, Kdelr1,
Klhl6, Klrc1, Kras, Lbr, Lck, Lcp2, Lig4, Lmbr1l, Lrfn2, Lrrc8a, Ltbr, Mavs, Mcl1, Mdm4, Mmp19, Msi2, Ncaph2, Ncf2, Nckap1l, Ndst3, Nek8, Nfkbia, Nlrc5, Npy1r, Nr3c1,
Nub1, Nup210, P2rx5, Pax1, Paxx, Pbx1, Pdcd1, Pdcd1lg2, Pik3cg, Pla2g10, Pnp, Ppm1d, Ppp3cb, Prkch, Prkcq, Prkdc, Prss50, Psmb10, Psmb11, Psmb9, Ptprc, Rac2, Rag1, Rag2, Rasa3,
Rasgrp1, Rassf2, Rel, Rhoh, Rnf8, Rorc, Rpl22, Runx1, Ruvbl2, SERF1A, Sgpl1, Sirt1, SLFN12, Snrnp40, Spi1, Spns2, St8sia1, Stat1, Stat2, Stat5b, Stk4, Tap1, Tap2, Tapbp, Tcf7,
Tespa1, Themis, THUMPD3-AS1, Ticam1, Tmprss6, Tnfrsf9, Traf2, Txnip, URAHP, Usp12, Vav1, Xrcc5, Zap70, Zbtb1, Zbtb7b, Zeb1, Zfp335

Set: Decreased CD8-positive, Alpha-Beta T Cell Number MP:0008079
